Cell type: Cytotoxic T cell, Undefined
Species: Homo sapiens
Database: CellMarker 2.0
Cell Ontology: CL:0000910
Papers: Single-cell transcriptomics of human T cells reveals tissue and activation signatures in health and disease. Nature communications 2019 (PMID 31624246)
Tissue: Undefined
Condition: normal

Marker genes (23):
- CD34 (CD34 molecule): company (PMID )
- CD45RA: company (PMID )
- NKG7 (natural killer cell granule protein 7): experiment (PMID 31624246)
- CD5 (CD5 molecule): company (PMID )
- CD165: company (PMID )
- LT-alpha: company (PMID )
- Granzyme A: company (PMID )
- CD200 (CD200 molecule): company (PMID )
- CD45RO: company (PMID )
- IL7R (interleukin 7 receptor): reported as CD127; company (PMID )
- CD8A (CD8 subunit alpha): reported as CD8; company (PMID )
- CD3: company (PMID )
- CD1A (CD1a molecule): company (PMID )
- TNF (tumor necrosis factor): company (PMID )
- TCR alpha/beta: company (PMID )
- PRF1 (perforin 1): experiment (PMID 31624246)
- CD7 (CD7 molecule): company (PMID )
- Granzyme B: company (PMID )
- FLT3 (fms related receptor tyrosine kinase 3): company (PMID )
- IFN-gamma: company (PMID )
- MME (membrane metalloendopeptidase): reported as CD10; company (PMID )
- SELP (selectin P): reported as CD62; company (PMID )
- CD38 (CD38 molecule): company (PMID )
